# Embryonic stem cell, Undefined

Organism: Homo sapiens
Source: CellMarker 2.0
Tissue: Undefined
Condition: normal

Marker genes (58):
- ABCG2 (ATP binding cassette subfamily G member 2 (JR blood group)): reported as CD338; company (PMID )
- CD24 (CD24 molecule): company (PMID )
- CD59 (CD59 molecule (CD59 blood group)): company (PMID )
- CD9 (CD9 molecule): company (PMID )
- CDH1 (cadherin 1): reported as CD324; company (PMID )
- CNOT3 (CCR4-NOT transcription complex subunit 3): experiment (PMID 32483223)
- DNMT3B (DNA methyltransferase 3 beta): single-cell sequencing (PMID 27534536)
- ENY2 (ENY2 transcription and export complex 2 subunit): experiment (PMID 32483223)
- EPCAM (epithelial cell adhesion molecule): experiment (PMID 19785009, 20064925)
- ESRRB (estrogen related receptor beta): experiment (PMID 32483223)
- FIP1L1 (factor interacting with PAPOLA and CPSF1): experiment (PMID 32483223)
- FOXD3 (forkhead box D3): experiment (PMID 32483223)
- FUT4 (fucosyltransferase 4): reported as SSEA-1; company (PMID )
- GDF3 (growth differentiation factor 3): experiment (PMID 32483223)
- ITGA6 (integrin subunit alpha 6): reported as CD49f; company (PMID )
- ITGB1 (integrin subunit beta 1): reported as CD29; company (PMID )
- KIT (KIT proto-oncogene, receptor tyrosine kinase): reported as CD117; company (PMID )
- KLF2 (KLF transcription factor 2): experiment (PMID 32483223)
- KLF4 (KLF transcription factor 4): experiment (PMID 32483223)
- KLF5 (KLF transcription factor 5): experiment (PMID 32483223)
- L1TD1 (LINE1 type transposase domain containing 1): experiment (PMID 21559406)
- LIF (LIF interleukin 6 family cytokine): experiment (PMID 32483223)
- MGA (MAX dimerization protein MGA): experiment (PMID 32483223)
- MYC (MYC proto-oncogene, bHLH transcription factor): experiment (PMID 32483223)
- NACC1 (nucleus accumbens associated 1): experiment (PMID 32483223)
- NANOG (Nanog homeobox): company (PMID ); experiment (PMID 32483223); single-cell sequencing (PMID 27534536)
- NR0B1 (nuclear receptor subfamily 0 group B member 1): experiment (PMID 32483223)
- NUCLEOLIN (nucleolin multifunctional protein): experiment (PMID 32483223)
- PCGF6 (polycomb group ring finger 6): experiment (PMID 32483223)
- PCID2 (PCI domain containing 2): experiment (PMID 32483223)
- PECAM1 (platelet and endothelial cell adhesion molecule 1): reported as CD31; company (PMID )
- POU5F1 (POU class 5 homeobox 1): experiment (PMID 32483223); single-cell sequencing (PMID 27534536)
- PRDM14 (PR/SET domain 14): experiment (PMID 32483223)
- SALL4 (spalt like transcription factor 4): experiment (PMID 32483223)
- SMAD1 (SMAD family member 1): experiment (PMID 32483223)
- SMC1A (structural maintenance of chromosomes 1A): experiment (PMID 32483223)
- SMC2 (structural maintenance of chromosomes 2): experiment (PMID 32483223)
- SOX2 (SRY-box transcription factor 2): company (PMID ); experiment (PMID 32483223)
- SSEA-3: company (PMID )
- SSEA-4: company (PMID )
- SSEA-5: company (PMID )
- Stage Specific Embryonic Antigens: review (PMID 24386551)
- STAT3 (signal transducer and activator of transcription 3): experiment (PMID 32483223)
- TBX3 (T-box transcription factor 3): experiment (PMID 32483223)
- TCF3 (transcription factor 3): experiment (PMID 32483223)
- TCL1A (TCL1 family AKT coactivator A): experiment (PMID 32483223)
- TERT (telomerase reverse transcriptase): experiment (PMID 32483223)
- TET1 (tet methylcytosine dioxygenase 1): experiment (PMID 32483223)
- TFCP2L1 (transcription factor CP2 like 1): experiment (PMID 32483223)
- THY1 (Thy-1 cell surface antigen): reported as CD90; company (PMID )
- TRA-1-60: company (PMID )
- TRA-1-81: company (PMID )
- TRA-2-49: company (PMID )
- TRA-2-54: company (PMID )
- TRIM28 (tripartite motif containing 28): experiment (PMID 32483223)
- ZFP42 (ZFP42 zinc finger protein): experiment (PMID 32483223); single-cell sequencing (PMID 27534536)
- ZFX (zinc finger protein X-linked): experiment (PMID 32483223)
- ZNF281 (zinc finger protein 281): experiment (PMID 32483223)

Cell Ontology: CL:0002322
Papers: Characterization of epithelial cell adhesion molecule as a surface marker on undifferentiated human embryonic stem cells. Stem cells (Dayton, Ohio) 2009 (PMID 19785009) | Epithelial cell adhesion molecule regulation is associated with the maintenance of the undifferentiated phenotype of human embryonic stem cells. The Journal of biological chemistry 2010 (PMID 20064925) | L1TD1 is a marker for undifferentiated human embryonic stem cells. PloS one 2011 (PMID 21559406) | Specific protein markers for stem cell cross-talk with neighboring cells in the environment. International journal of stem cells 2014 (PMID 24386551) | Single-cell RNA-seq reveals novel regulators of human embryonic stem cell differentiation to definitive endoderm. Genome biology 2016 (PMID 27534536) | Machine learning uncovers cell identity regulator by histone code. Nature communications 2020 (PMID 32483223)
